Organism: Homo sapiens
Source: Human Phenotype Ontology gene annotations

Genes with this phenotype in their diseases (4):
- CD151 (CD151 molecule (Raph blood group)): epidermolysis bullosa simplex 7, with nephropathy and deafness (OMIM:609057, 3/3)
- COL2A1 (collagen type II alpha 1 chain): Dysspondyloenchondromatosis (ORPHA:85198, very frequent)
- COL7A1 (collagen type VII alpha 1 chain): Localized dystrophic epidermolysis bullosa, pretibial form (ORPHA:79410, very frequent); pretibial dystrophic epidermolysis bullosa (OMIM:131850, 6/8); Dystrophic epidermolysis bullosa pruriginosa (ORPHA:89843, frequent)
- KRT5 (keratin 5): Epidermolysis bullosa simplex with circinate migratory erythema (ORPHA:158681, occasional)

Phenotype: Pretibial blistering
A type of blistering that affects the skin of the tibial region.
Identifier: HP:0012221
Synonyms: Pretibial epidermolysis bullosa
Parent terms: is a Blistering by anatomical location
